Organism: Homo sapiens
Source: ChEA3 tissue library, adipose
Content: genes co-expressed with the factor in samples of this tissue

Co-expressed genes (300):
IFNA5, RP11-345J4.3, SUMO2P6, CTD-2353N24.1, SPACA1, TMPRSS11A, RP11-560B16.5, RP1-203P18.1, PHOX2A, CBX3P1, CTC-311G1.1, IPMKP1, CACYBPP1, MARK3P1, FCF1P3, RPL7P39, RP11-584P21.4, RP11-59H7.1, RP11-422P24.9, CCDC74BP1, RP11-885L14.1, RPEP3, RP11-514O12.4, GSTA9P, RP11-347C12.3,
CTC-571O20.1, BANF1P3, RP11-646I19.1, HSF5, RP11-172F4.2, RP11-17E4.1, PRELID3BP4, RP11-270F18.2, POM121L14P, NPM1P32, PTPN2P1, C19orf48P, RPL17P33, BTBD17, FSD2, RP11-346C16.2, KCNG3, RP4-566D2.1, RP11-263K19.8, RPS7P5, FTLP1, MTND4LP30, RP11-20I23.3, RPL7P52, ELOA3BP,
CTD-2110K23.1, AC007229.3, ARTN, AC079922.2, CAGE1, RP11-468E2.6, RP11-504P24.5, YRDCP1, NPM1P34, RP11-47G11.2, AC011406.2, RBM43P1, MS4A5, OXGR1, RP11-249L21.4, RP11-476C8.2, OSTCP8, PGBP, DKC1, RP11-473O4.1, HNRNPA1P73, RPS24P8, RP11-209A2.1, RP11-182I10.1, GRK7,
RP11-270C12.3, PGAM1P11, RP11-803B1.2, RP11-20O24.1, HSPD1P16, AC138645.2, RBM22P4, RP11-460G11.2, RP11-874G11.1, RP4-687K1.2, GLYATL1P1, KRT36, RPL15P20, LCN1P1, RP11-296P7.4, PGAM1P5, CA15P1, RP11-302B13.5, ZG16, DUTP1, UBE2V1P2, RP11-11M20.2, DDX55P1, TMEM74, RETN,
GAPDHP76, TRO, RP11-292B8.2, NBPF17P, RP11-10L12.2, TMEM45B, PMS2P11, RP11-687F6.4, RP4-633I8.3, H3C9P, RP11-624D20.1, RPL21, AC068044.1, SETP4, RP13-128O4.3, SAPCD2P3, PSG10P, MTND1P11, LRRC18, ASIP, CSKMT, COX6CP1, RP11-390P2.2, EIF4A2P4, TMPRSS11D,
EIF2S2P5, RP11-225N10.3, RPL7P36, NANOGNB, RPS2P4, PPP1R27, RP11-449H3.1, CTD-2522E6.4, RP11-80I15.1, RP11-315D13.1, RP11-564A8.4, CTC-325H20.7, RP11-378J18.6, AC073551.1, ARHGAP42P5, RP11-618P17.4, ADAM21P1, MRPL37P1, RANBP1, ASCL5, RP11-766H1.1, SMURF2, KHDC1, RP11-468O2.1, KLHL2P1,
RAD17P2, DUXA, AC008280.3, ZNF322P1, EFCAB8, CTD-2192J16.20, NLRP8, MKRN2OS, TM4SF19-DYNLT2B, PGPEP1L, ZNF355P, RP11-384B12.3, CTD-2207O23.12, GDI2P2, TMPRSS15, RPL23A, CTD-2550O8.5, ZSCAN4, GAPDHP68, RAD21L1, RP11-570G20.1, METTL21AP1, MTND5P14, GNAQP1, RP11-295B17.6,
NIP7P3, ABCG5, NPM1P33, HOATZ, RP11-834C11.12, GNL3LP1, XXBAC-BPG32J3.22, RP11-357G3.1, ELAVL4, RPL23AP23, RPL15P18, BNIP3P40, IFITM9P, AC136289.1, RBMX, OR51F2, HNRNPA1P15, NPM1P14, RP11-36C20.1, INSL3, GCNT7, TEX11, SLC36A3, ZNF638, AC124914.3,
RWDD4P1, SEC13P1, CDCA4P4, RP4-635A23.3, RP1-199J3.5, USP9YP3, QRSL1P3, SAXO1, SBK3, CH17-8C20.5, RP11-95J11.1, SLC46A2, BLTP3A, EEF1B2P1, RPL17-C18orf32, SAMD11P1, AC006033.22, APOC4, DMBT1L1, FLT3, CTC-359D24.3, CHRNA3, CSNK1A1P1, RP11-2I17.1, SCN10A,
SLCO5A1, SLC5A10, ADARB2, GAPDHP72, TMEM107, AC108925.1, TAS2R5, PDSS1P1, RP11-298A10.2, AD000671.6, GS1-165B14.2, ST18, EGLN3P1, ELOA2, AL034550.1, STARD6, SPATA21, SPATC1, FTH1P1, EEF1A1P4, PHKA1P1, PTCHD3P3, ZNF90P1, RPL3, RPL23AP57,
POM121B, CTAGE9, RP11-290L1.4, GAPDHP61, BIN2P1, NOTO, RPL7P41, ACER1, NUDT10, ANAPC1P1, CYP2W1, GPR141, SDS, TAF1D, NKX2-3, WFDC8, PIPOX, NOP58, RP11-383G6.4, RP11-74D7.1, RP11-216L13.17, RNASEK-C17orf49, GDF7, FUT7, CDK5R1,
GTF2IRD1P1, SLC2A3P2, AC009302.2, ESRRAP1, NPIPA2, KCNA6, AC109829.2, LY6G5C, GNA15, PRORY, CDK18, MTMR8, RGS13, RPL13, RP11-146N23.1, JAKMIP2, AL645728.1, RP5-1056L3.3, DPP9, C9orf153, RPS3P2, NOXO1, RP11-90O23.1, RPS20P33, EIF4A2

Transcription factor: HSFY1 (heat shock transcription factor Y-linked 1)
